Organism: Drosophila melanogaster
Source: FlyEnrichr library GO Molecular Function 2018
Set type: genes annotated to a Gene Ontology molecular function

Genes (17):
Cdc2rk Cdk1 Cdk12 Cdk2 Cdk4 Cdk5 Cdk7 Cdk8 Cdk9 CG6800 CG7236 CycH Eip63E Mat1 Pitslre Pk34A Prp4k

Gene list: cyclin-dependent protein kinase activity (GO:0097472)
